Cell type: Neutrophil, Intestine, Colorectal Cancer
Species: Homo sapiens
Database: CellMarker 2.0
Cell Ontology: CL:0000775
Papers: Immunogenomics of Colorectal Cancer Response to Checkpoint Blockade: Analysis of the KEYNOTE 177 Trial and Validation Cohorts. Gastroenterology 2021 (PMID 34197832)
Tissue: Intestine
Condition: Colorectal Cancer

Marker genes (1):
- FUT4 (fucosyltransferase 4): reported as CD15; experiment (PMID 34197832)
